Disease: autosomal dominant distal hereditary motor neuronopathy 9
Species: Homo sapiens
Database: Rat Genome Database disease ontology annotations
Description: An autosomal domiant distal hereditary motor neuronopathy that is characterized by juvenile onset of slowly progressive distal muscle weakness and atrophy affecting both the lower and upper limbs that has material basis in heterozygous mutation in the WARS gene on 14q32.2.
Identifier: DOID:0111212
Synonyms: DHMN9; distal hereditary motor neuronopathy type 9; distal hereditary motor neuronopathy type IX; distal hereditary motor neuropathy type IX; HMN9; HMND9
Parent terms: is a autosomal dominant distal hereditary motor neuronopathy
Evidence codes: IAGP association of genotype and phenotype

Genes annotated directly (1):
- WARS1 (tryptophanyl-tRNA synthetase 1): IAGP from ClinVar; IAGP from OMIM; IAGP from ClinVar PMID:25741868
